# proximal renal tubular acidosis

Organism: Caenorhabditis elegans
Source: Alliance of Genome Resources disease annotations
Evidence codes: IEA electronic annotation

A renal tubular transport disease characterized by an inability of the distal tubule to generate a sufficiently large hydrogen ion gradient between blood and tubular fluid.

Associated genes (1):
- abts-1 (Anion exchange protein): implicated via orthology, IEA based on Slc4a4 (Mmu)

Identifier: DOID:0061165
Synonyms: proximal type RTA; renal tubular acidosis II; type II renal tubular acidosis
Parent terms: is a renal tubular acidosis
Child terms with annotated genes: proximal renal tubular acidosis-ocular anomaly syndrome (1)
